Organism: Arabidopsis thaliana
Source: Gene Ontology annotations
Aspect: biological process
Evidence codes: IBA biological aspect of ancestor; IEA electronic annotation; IGI genetic interaction; IMP mutant phenotype

Genes annotated directly (18):
- ADPG1 (Pectin lyase-like superfamily protein): acts upstream of or within, IMP PMID:19168715 | involved in, IBA; IEA
- AT2G02970 (GDA1/CD39 nucleoside phosphatase family protein): acts upstream of or within, IGI with AT4G19180 PMID:23728389
- AT4G19180 (GDA1/CD39 nucleoside phosphatase family protein): acts upstream of or within, IGI with AT2G02970 PMID:23728389
- AT5G05280 (RING/U-box superfamily protein): acts upstream of or within, IMP PMID:23347376
- ATXR6 (TRITHORAX-RELATED PROTEIN 6): acts upstream of or within, IMP PMID:16771839
- bZIP1 (basic leucine-zipper 1): acts upstream of or within, IMP PMID:18502975
- COI1 (RNI-like superfamily protein): involved in, IMP PMID:23573263
- CSI1 (binding protein): involved in, IMP PMID:22427339
- DAD1 (alpha/beta-Hydrolases superfamily protein): acts upstream of or within, IMP PMID:11595796
- DTX35 (detoxifying efflux carrier 35): acts upstream of or within, IMP PMID:19995827
- GAMMA CA2 (gamma carbonic anhydrase 2): acts upstream of or within, IMP PMID:19326245
- LOX3 (lipoxygenase 3): acts upstream of or within, IGI with LOX4 PMID:21052784 | involved in, IEA
- LOX4 (PLAT/LH2 domain-containing lipoxygenase family protein): acts upstream of or within, IGI with LOX3 PMID:21052784 | involved in, IEA
- PGAZAT (polygalacturonase ADPG2-like protein): acts upstream of or within, IMP PMID:19168715 | involved in, IBA; IEA
- QRT2 (Pectin lyase-like superfamily protein): acts upstream of or within, IMP PMID:19168715 | involved in, IBA; IEA
- SAF1 (F-box/RNI-like superfamily protein): acts upstream of or within, IMP PMID:22018967
- SWEET13 (Nodulin MtN3 family protein): acts upstream of or within, IGI with SWEET14 PMID:27782132
- SWEET14 (Nodulin MtN3 family protein): acts upstream of or within, IGI with SWEET13 PMID:27782132

GO term: anther dehiscence
The dehiscence of an anther to release the pollen grains contained within it.
Identifier: GO:0009901
Parent terms: is a dehiscence; part of anther development
